Organism: Rattus norvegicus
Source: Gene Ontology annotations
Aspect: biological process
Evidence codes: IBA biological aspect of ancestor; IDA direct assay; IEA electronic annotation; IMP mutant phenotype; ISO sequence orthology; ISS sequence or structural similarity

Genes annotated directly (4):
- Hcrt (hypocretin neuropeptide precursor): involved in, IBA
- Mchr1 (melanin-concentrating hormone receptor 1): involved in, ISS; IEA; ISO
- Il18 (interleukin 18): involved in, IDA PMID:11506998
- Gla (galactosidase, alpha): involved in, IMP PMID:36660199

Genes annotated directly: acts upstream of or within, ISO (5):
Atp1a3 Cacna1i Ptgdr Ptgdrl1 Grin2a

Further genes annotated to more specific terms (3):
Btbd9, Gabrb3, Pln

GO term: sleep
Any process in which an organism enters and maintains a periodic, readily reversible state of reduced awareness and metabolic activity. Usually accompanied by physical relaxation, the onset of sleep in humans and other mammals is marked by a change in the electrical activity of the brain.
Identifier: GO:0030431
Parent terms: is a multicellular organismal process
Child terms with annotated genes: circadian sleep/wake cycle, sleep (3)
